RNF34
Homo sapiens, miEAA, miRTarBase mature

microRNAs (32):
- hsa-miR-302a-3p
- hsa-miR-373-3p
- hsa-miR-520b-3p
- hsa-miR-520e-3p
- hsa-miR-619-5p
- hsa-miR-520c-3p
- hsa-miR-302e
- hsa-miR-302b-3p
- hsa-miR-302c-3p
- hsa-miR-519d-3p
- hsa-miR-520h
- hsa-miR-520a-3p
- hsa-miR-302d-3p
- hsa-miR-186-3p
- hsa-miR-520g-3p
- hsa-miR-20a-5p
- hsa-miR-520d-3p
- hsa-miR-106a-5p
- hsa-miR-372-3p
- hsa-miR-6778-3p
- hsa-miR-106b-5p
- hsa-miR-150-5p
- hsa-miR-30b-5p
- hsa-miR-7151-3p
- hsa-miR-17-5p
- hsa-miR-181a-5p
- hsa-miR-6504-3p
- hsa-miR-93-5p
- hsa-miR-20b-5p
- hsa-miR-526b-3p
- hsa-miR-3159
- hsa-miR-30c-5p
